abdominal segment 3 anterior compartment
Drosophila melanogaster, Alliance of Genome Resources curated wild-type expression

Any embryonic segment anterior compartment (FBbt:00111533) that is part of some abdominal segment 3 (FBbt:00000024).

Identifier: FBbt:00007612
Parent terms: is a embryonic segment anterior compartment; part of abdominal segment 3; part of parasegment 8

Genes expressed here (1):
- T48 (Transcript 48): (embryonic stage 14, RNA in situ) PMID:1979146
